# L-amino acid transmembrane transporter activity

Organism: Xenopus laevis
Source: Gene Ontology annotations
Aspect: molecular function
Evidence codes: IEA electronic annotation

Enables the transfer of an L-amino acid from one side of a membrane to the other. L-amino acids are the L-enantiomers of amino acids.

Genes annotated directly (2):
- ctns.L (cystinosin, lysosomal cystine transporter L homeolog): enables, IEA
- slc1a4.L (solute carrier family 1 (glutamate/neutral amino acid transporter), member 4 L homeolog): enables, IEA

Further genes annotated to more specific terms (18):
slc15a4.L, slc15a4.S, slc16a10.L, slc16a10.S, slc16a2.L, slc16a2.S, slc17a7.S, slc25a22.S, slc25a22l.L, slc25a22l.S, slc38a7.L, slc7a1.L, slc7a1.S, slc7a2.2.L, slc7a2.L, slc7a2.S, slc7a3.L, slc7a6.L

Identifier: GO:0015179
Parent terms: is a amino acid transmembrane transporter activity; is a carboxylic acid transmembrane transporter activity
Child terms with annotated genes: L-histidine transmembrane transporter activity (2); L-tyrosine transmembrane transporter activity (4); L-glutamate transmembrane transporter activity (4); L-asparagine transmembrane transporter activity (1); L-glutamine transmembrane transporter activity (1); L-lysine transmembrane transporter activity (1); L-phenylalanine transmembrane transporter activity (4); L-tryptophan transmembrane transporter activity (4); L-arginine transmembrane transporter activity (7)
